# maintenance of epithelial cell apical/basal polarity (GO:0045199)

Organism: Drosophila melanogaster
Source: FlyEnrichr library GO Biological Process 2018
Set type: genes annotated to a Gene Ontology biological process

Genes (9):
CG3408, Exo84, f-cup, Lrch, Rho1, Shark, trol, veli, Vps25
